# FOXN4 (forkhead box N4)

Organism: Homo sapiens
Source: ChEA3 tissue library, cervix
Content: genes co-expressed with the factor in samples of this tissue

Co-expressed genes (300):
VTN, ASIC3, NPY4R, GAGE12E, INHA, BSG, HHIPL2, MTCO3P22, PRRT1, C1QTNF6, TAC3, ZMYM3, TLE2, TLE6, CTSZ, ECEL1, GEMIN8P4, ACO2, ACTL8, HOXC4, FAM167B, CDK18, SYPL2, CCER2, PODXL2,
ENPEP, HOXB5, POR, SLC25A35, RASD2, TNFSF9, TMEM37, PON2, L1CAM, PAQR6, CA11, POLRMTP1, PARP3, FTLP12, RP5-891H21.5, SMIM45, INPP5J, HOXC11, DNMT3B, LAMA1, STXBP1, TMEM94, BPIFA2, ADGRB2, CRYBB3,
CD70, NPTX1, SIGMAR1, HPDL, COASY, LGALS3BP, ENTPD2, CNNM3, ACSF2, CNPY2, ATP6AP1, HOXD9, LPCAT3, FKBP10, SCARB1, OTOF, NXPH4, NR1H3, FAM229A, NAA10, LYG1, REEP6, SBK2, EPOR, PSEN2,
LAPTM4B, RTN2, CTSA, RNPEP, MT-ATP6, FAM220CP, RP11-555K2.2, AKR1B1, GPIHBP1, UNC5CL, ATRAID, G6PC3, CLK2, GSTT2B, WNT6, ALG3, ADORA1, RGL3, BPIFB4, TFAP2A, SEC14L4, PPIB, ZNF692, TMEM187, AGER,
CKMT1A, DRC4, ISM1, CELSR2, P4HB, FAM234A, ANKRD13B, AGAP14P, DNAAF3, PDXP, RP5-875O13.7, BTBD16, IGSF8, HSF4, GBA1, SELENBP1, RP11-886H22.1, NENF, CD19, ANKRD23, UCN, RP11-834C11.12, P2RY6, MT-CYB, RP5-1052I5.2,
ABCA4, C6orf136, ABCA2, CDPF1, RP11-133N21.7, AMIGO1, RPN2, CCNO, CLSTN3, PASD1, ABHD14B, KRI1, HOXD10, PGAP2, RAP1GAP, HCN3, GPR108, SPATA31F1, AC090945.1, POMGNT1, FAM131C, SMPX, RP11-156P1.2, CYP11A1, PDIA6,
CD320, DPAGT1, FOXRED1, VAMP1, NPY4R2, NLGN2, USP21, SIRT3, FBN3, RP4-740C4.5, HOXC6, SYT7, TMEM120A, MTND4P24, HYAL1, ADAM15, PGM1, MT-ND6, DHRS11, GCGR, SLC28A1, GRINA, GAS2L2, YJEFN3, MOV10,
ADAMTSL5, PEX5, PPT2, DHRS13, MMP15, ELOVL3, SLC25A39, SEMA3B, DAG1, SLC61A1, BAIAP2L1, SGSM3, ANXA11, LPAR2, ENTREP3, ANKHD1-EIF4EBP3, IQSEC2, CTD-2369P2.12, IP6K2, FGFR4, RP11-5P18.10, METAP1D, MT-ND3, ABCG2, ATP13A1,
MOGS, SLC25A1, SLC25A28, PIGS, TMEM205, STRCP1, CKMT1B, ATP2A1, CTD-2269E23.3, CRELD1, DCST2, RHOV, ASS1P2, TSEN54, SLC3A2, CPT1B, RP11-430K21.2, GALT, MICB, PDIA4, FOXRED2, MTATP6P1, P2RX5, HERC2P10, DECR2,
DLX4, LHPP, RAB17, TMEM177, QARS, SLC5A6, AC000095.9, DNASE2, HEXB, RP11-372E1.1, CNN2P9, NDUFB11, ULK3, ABHD6, ZNF76, MT-ND4L, MTND2P28, MSTO2P, TSPAN13, CNPY3, RP11-350O14.18, SNRNP25, CTAGE3P, RETSAT, CLDND2,
TMEM147, PPIL2, NOP2, TM7SF3, FBXO7, DISP1, HOXB6, RP11-261C10.7, ROGDI, RP11-435I10.3, RP13-104F24.3, TRIP10, COQ8A, TMEM214, MDC1, ARRB2, TBATA, CSNK2B, QRICH1, PLOD3, FBXL16, SLC39A7, NDUFS2, IL17REL, NPR1,
AKR7A3, UBL4B, CATSPER3, IL11RA, MT-CO1, ACADVL, TEX46, TROAP, H3C9P, GTF2H4, NIPSNAP1, UCP2, FBXO41, TNNI3, SLC1A3, SLC35B2, PCOLCE2, DUX4L28, UNC5A, NCAPD3, HOXC13, FHIP1B, SCRN2, AHCYL1, NAA80
